Marfan syndrome
Homo sapiens, Enrichr library Rare Diseases GeneRIF ARCHS4 Predictions

Set type: genes associated with a disease
Resource: https://www.ncbi.nlm.nih.gov/gene/about-generif

Genes (200):
CNOT12, FSTL1, NDST1, COL1A2, SH3BP4, ATP2B4, LAMB2, RRBP1, RAB11FIP5, CHPF2, ADAM9, SELENON, FKBP10, CALU, VEGFC, CTIF, TPM2, EMILIN1, SNX33, NBL1, LRP1, SSC5D, EXT1, PRRX1, ZCCHC24,
ITGB5, VASN, PTK7, THBS1, TSPAN9, ANKRD52, SH3PXD2A, LTBP2, MRGPRF, LTBP1, LAMA4, ISLR, MYL9, SH3PXD2B, FLNA, PCDHGA12, HTRA1, PCDHGB5, CRIM1, LAMP1, CLIC4, BCAR1, SLC39A7, GPC1, NFATC4,
TLN1, COL6A3, CYBRD1, SKI, LOXL1, SPARC, STC2, IGFBP6, ABL1, ZDHHC5, SURF4, SMTN, CYTH3, LRP10, NUCB1, RPS6KA2, CCN2, ZC3H7B, PDGFRB, LOXL2, ECE1, COL4A2, TBC1D2B, PLOD1, MYOF,
CLMP, PDLIM7, COPZ2, LASP1, CD81, FKBP9, ADAMTSL1, TAGLN, CDC42BPB, NTN4, OSMR, SERPINH1, ADAM33, NOTCH2, AFAP1, EPAS1, FBN1, PODN, MAP4, FBLN2, ITGA11, SDF4, COL12A1, EHD2, FRMD6,
LMO7, ACTN4, SEC24D, ITGBL1, TRIO, ARHGEF17, WDR1, PXDN, PALM2AKAP2, CALD1, ACTN1, DDR2, GANAB, MRC2, BMP1, PARVA, BGN, EFEMP2, LOX, NID1, GALNT10, SLC12A4, MYO1C, COL3A1, CD151,
SCARF2, CRTAP, NFE2L1, NIBAN2, FBLN5, RRAS, JCAD, COL6A1, TRAM2, PCOLCE, CD248, COL1A1, PXDC1, H6PD, ADGRA2, MYH9, LAMC1, VCL, C1S, CCN1, TAOK2, TIMP2, GALNT2, POFUT2, MYLK,
MARVELD1, NCOR2, HEG1, GREM1, KANK2, KIRREL1, C1R, MICAL2, GAS6, CDH11, TFE3, RCN3, TEAD1, MMP2, NEK7, INPPL1, COL16A1, ZNF469, TPM4, CKAP4, MXRA8, HDLBP, RECK, WNT5B, SLIT3,
COL5A1, EVC, MFGE8, FN1, PLXNB2, GNG12, CREB3L1, CCDC80, SHC1, COL5A2, MPRIP, LAMB1, IGFBP4, SYDE1, FERMT2, NID2, MMP14, CAVIN1, ITGB1, LMNA, SEC61A1, COL6A2, ADAMTS2, CHPF, GPR107
